growth plate cartilage chondrocyte growth (GO:0003430)
Mus musculus, miEAA, GO Annotations indirect mature

microRNAs (14):
mmu-miR-124-3p, mmu-miR-124-5p, mmu-miR-145a-5p, mmu-miR-196a-5p, mmu-miR-196b-5p, mmu-miR-202-3p, mmu-miR-202-5p, mmu-miR-324-3p, mmu-miR-340-5p, mmu-miR-343, mmu-miR-3473c, mmu-miR-425-5p, mmu-miR-712-5p, mmu-miR-9-5p
